ABalpappp
Caenorhabditis elegans, Alliance of Genome Resources curated wild-type expression

embryonic cell

Identifier: WBbt:0006459
Parent terms: is a embryonic cell

Genes expressed here (5):
- hlh-2 (Helix-loop-helix protein hlh-2): (Nematoda Life Stage, immunohistochemistry) PMID:9187144
- pes-1 (Forkhead box protein pes-1): (Nematoda Life Stage, in situ reporter) PMID:8162851
- pha-4 (Defective pharyngeal development protein 4): (Nematoda Life Stage, in situ reporter) PMID:18587405
- elt-6 (Transcription factor elt-6): (Nematoda Life Stage, in situ reporter) PMID:11532911
- egl-18 (Putative transcription factor egl-18): (Nematoda Life Stage, in situ reporter) PMID:11532911
